GO term: L-cystine transmembrane transporter activity
Species: Drosophila melanogaster
Database: Gene Ontology annotations
Description: Enables the transfer of L-cystine from one side of a membrane to the other.
Identifier: GO:0015184
Parent terms: is a sulfur amino acid transmembrane transporter activity; is a L-amino acid transmembrane transporter activity; is a modified amino acid transmembrane transporter activity
Aspect: molecular function
Evidence codes: IBA biological aspect of ancestor; IMP mutant phenotype; ISS sequence or structural similarity

Genes annotated directly (1):
- Ctns (Cystinosin): enables, IMP PMID:35175796; ISS; IBA
